Organism: Homo sapiens
Source: Harmonizome dataset ENCODE Transcription Factor Targets
Set type: transcription factor
Association: target gene-transcription factor associations by binding of transcription factor near transcription start site of gene
Measurement: transcription factor DNA-binding by ChIP-seq

Genes (233):
AANAT ABHD3 ABT1 ADI1 ADRM1 AGBL5 AGT AHSA1 AHSA2P ALOXE3 ANG APOB ASGR2 ATP5MC1 ATPSCKMT AZIN1 B3GNT1 BANF1 BMS1 BST2 C15orf40 C1orf159 CACYBP CBX3 CCDC107
CCDC117 CCL20 CCNG1 CCT3 CCT4 CCT5 CCT6A CCT7 CDK3 CDKL5 CENPA CENPT CFAP418 CHORDC1 CKS1B CKS2 CLU CNPY2 COPS7A CPSF7 CRYZ DCTN5 DEDD2 DGKE DNAJA1
DNAJB1 DNAJB2 DNAJB4 DNAJB6 DONSON DPP9 DUSP1 EARS2 EIF1AD EPM2AIP1 ERCC5 ETV4 EWSR1 FBXO15 FKBP4 FMC1 FOXJ1 GPBP1 GSTA4 GTF3C3 H4C8 HCG11 HES7 HIKESHI HMGN4
HNRNPA2B1 HSP90AB1 HSPA1L HSPA6 HSPA8 HSPA9 HSPB9 HSPD1 HSPE1 HSPE1-MOB4 HSPH1 HYPK IER5L IGF2R IL32 ILF2 INCA1 IPO4 IST1 JMJD6 KANSL1L KAT2A KIF1C KIF9 KLHL18
KNL1 KNTC1 KRTAP10-4 LASP1 LINC00324 LOC100630918 LOC643770 LONRF1 LRIF1 LRRC27 LTA4H LUC7L2 M6PR MAT2A METTL23 METTL26 MIR1-1 MIR3153 MIR3193 MIR4258 MIR4521 MIR760 MLH1 MORF4L2 MRPL18
MRPS6 MUM1 MYNN N4BP2L2 NAGPA NCOA7 NDUFS7 NEAT1 NEK10 NOP58 NUDC NUTF2 ODAD3 OLMALINC P2RX6P PALB2 PAPOLA PCBD1 PDCD1 PER2 PGK1 PLOD1 PMVK PNN POFUT3
POLG POLR1C POLR3E PPP6R3 PRADC1 PRDX5 PRKCSH PRMT5 PSMB3 PSPH PTGES3 PTOV1 RAB11A RALY RANGAP1 RFX1 RGS2 RHBDD3 RMRP RNASE4 RP9P RPH3AL RPS29 RSPH14 RSRC2
SACM1L SARAF SDHAF2 SERINC4 SHC1 SHF SIK3 SLC17A9 SLC20A2 SLC5A3 SMARCC2 SNRPB2 SPATS2L SPR ST13 STIP1 STRAP SUGT1 TCP1 TENT4B TIA1 TIMM21 TMEM259 TMX4 TOMM34
TOP1 TPD52 TPD52L2 TPT1 TRA2B TRMT112 TSACC TSPYL4 TTC23L TUBGCP3 TYW3 UBB UBC UBE2B UBE2O UBFD1 UBQLN1 USPL1 VIPAS39 VPS13C VRK3 VTRNA1-1 VTRNA1-2 VTRNA1-3 WDR54
WDR74 XPNPEP3 YIPF3 ZFAND2A ZNF337 ZNF473 ZNF497 ZNF747

Set: HSF1
heat shock transcription factor 1. The product of this gene is a heat-shock transcription factor. Transcription of heat-shock genes is rapidly induced after temperature stress. Hsp90, by itself and/or associated with multichaperone complexes, is a major repressor of this gene. [provided by RefSeq, Jul 2008] (NCBI Entrez Gene Database, 3297)
Link: http://www.ncbi.nlm.nih.gov/gene/3297
